Organism: Mus musculus
Source: Alliance of Genome Resources curated wild-type expression
Aspect: anatomical structure

Genes expressed here (145):
- Mcidas (multiciliate differentiation and DNA synthesis associated cell cycle protein): (TS24, RNA in situ) PMID:32286221
- Rarb (retinoic acid receptor, beta): (TS20, RNA in situ) PMID:1966045
- Foxa2 (forkhead box A2): (TS28, immunohistochemistry) PMID:8813084; (TS24, immunohistochemistry) PMID:8813084; 4 more
- Ctnnb1 (catenin beta 1): (TS24, immunohistochemistry) PMID:29428562
- Adm (adrenomedullin): (TS22, immunohistochemistry) PMID:9724050; (TS24, immunohistochemistry) PMID:9724050; 1 more
- Tubb4a (tubulin, beta 4A class IVA): (TS26, immunohistochemistry) PMID:31631837
- Isl1 (ISL1 transcription factor, LIM/homeodomain): (TS21, knock-in reporter) PMID:23906961; (TS19, knock-in reporter) PMID:23906961; 1 more
- Bmp7 (bone morphogenetic protein 7): (TS19, RNA in situ) PMID:8674409
- B4galt5 (UDP-Gal:betaGlcNAc beta 1,4-galactosyltransferase, polypeptide 5): (TS23, RNA in situ) PMID:21267068
- Acta2 (actin alpha 2, smooth muscle, aorta): (TS19, immunohistochemistry) PMID:9636077
- Ppard (peroxisome proliferator activator receptor delta): (TS28, knock-in reporter)
- Hsp90aa1 (heat shock protein 90, alpha (cytosolic), class A member 1): (TS24, immunohistochemistry) PMID:12136260
- Ccno (cyclin O): (TS22, immunohistochemistry) PMID:39094231; (TS21, immunohistochemistry) PMID:39094231; 5 more
- Tgfbr1 (transforming growth factor, beta receptor I): (TS22, immunohistochemistry) PMID:9879710; (TS24, immunohistochemistry) PMID:9879710; 1 more
- Gabbr1 (gamma-aminobutyric acid type B receptor subunit 1): (TS28, knock-in reporter)
- Tgfbr2 (transforming growth factor, beta receptor II): (TS24, immunohistochemistry) PMID:9879710; (TS23, immunohistochemistry) PMID:9879710; 1 more
- Mdk (midkine): (TS20, immunohistochemistry) PMID:7867507
- Muc16 (mucin 16): (TS24, RNA in situ) PMID:18637025; (TS28, immunohistochemistry) PMID:18637025
- Lef1 (lymphoid enhancer binding factor 1): (TS27, immunohistochemistry) PMID:17335794
- Aldh1a1 (aldehyde dehydrogenase family 1, subfamily A1): (TS20, RNA in situ) PMID:11744377; (TS22, RNA in situ) PMID:11744377
- Zeb1 (zinc finger E-box binding homeobox 1): (TS19, knock-in reporter) PMID:16598713; (TS17, knock-in reporter) PMID:16598713
- Nkx2-1 (NK2 homeobox 1): (TS23, immunohistochemistry) PMID:21364918; (TS24, immunohistochemistry) PMID:21364918; 17 more
- Arnt (aryl hydrocarbon receptor nuclear translocator): (TS25, RNA in situ) PMID:12502753
- Dnah5 (dynein, axonemal, heavy chain 5): (TS28, immunohistochemistry) PMID:25192045
- Erap1 (endoplasmic reticulum aminopeptidase 1): (TS28, knock-in reporter)
- Klf5 (Kruppel-like transcription factor 5): (TS24, RNA in situ) PMID:10767086
- Fgfr2 (fibroblast growth factor receptor 2): (TS20, RNA in situ) PMID:1315677; (TS17, RNA in situ) PMID:1315677; 4 more
- Cdh1 (cadherin 1): (TS22, immunohistochemistry) PMID:33195234; (TS22, immunohistochemistry) PMID:18585372; 6 more
- Krt13 (keratin 13): (TS27, immunohistochemistry) PMID:32286221
- Npnt (nephronectin): (TS24, RNA in situ) PMID:11546798
- Cyp26a1 (cytochrome P450, family 26, subfamily a, polypeptide 1): (TS22, RNA in situ) PMID:10862743
- Mki67 (antigen identified by monoclonal antibody Ki 67): (TS21, immunohistochemistry) PMID:20807801
- Cst6 (cystatin E/M): (TS28, immunohistochemistry) PMID:12393798
- Mycl (Mycl proto-oncogene, bHLH transcription factor): (TS23, RNA in situ) PMID:8657155
- Nkx2-9 (NK2 homeobox 9): (TS27, knock-in reporter) PMID:17079460; (TS28, knock-in reporter) PMID:17079460
- Crocc (ciliary rootlet coiled-coil, rootletin): (TS28, immunohistochemistry) PMID:12427867
- Pknox2 (Pbx/knotted 1 homeobox 2): (TS20, immunohistochemistry) PMID:12412021
- Scgb1a1 (secretoglobin, family 1A, member 1): (TS27, immunohistochemistry) PMID:18585372; (TS27, immunohistochemistry) PMID:32286221; 2 more
- Foxa1 (forkhead box A1): (TS26, RNA in situ) PMID:17220277; (TS20, RNA in situ) PMID:17220277
- Pof1b (premature ovarian failure 1B): (TS24, RNA in situ) PMID:17123869
- Krt14 (keratin 14): (TS26, immunohistochemistry) PMID:23341776; (TS24, immunohistochemistry) PMID:23341776
- Trim24 (tripartite motif-containing 24): (TS26, RNA in situ) PMID:10525195
- Muc5ac (mucin 5, subtypes A and C, tracheobronchial/gastric): (TS28, immunohistochemistry) PMID:21681751
- Nr2f2 (nuclear receptor subfamily 2, group F, member 2): (TS19, RNA in situ) PMID:10862743
- Wnt5a (WNT family member 5A): (TS19, RNA in situ) PMID:26093309
- Gprc5a (G protein-coupled receptor, family C, group 5, member A): (TS26, knock-in reporter) PMID:15677768
- Dsp (desmoplakin): (TS23, RNA in situ) PMID:21267068
- Cbr2 (carbonyl reductase 2): (TS23, RNA in situ) PMID:21267068
- Hoxa9 (homeobox A9): (TS21, RNA in situ) PMID:22711520; (TS19, RNA in situ) PMID:22711520
- Ppp1r14a (protein phosphatase 1, regulatory inhibitor subunit 14A): (TS25, immunohistochemistry) PMID:19437030
- Kcnj13 (potassium inwardly-rectifying channel, subfamily J, member 13): (TS28, immunohistochemistry) PMID:26402555; (TS28, knock-in reporter) PMID:26402555; 1 more
- Rbp1 (retinol binding protein 1, cellular): (TS20, RNA in situ) PMID:1966045
- Bsg (basigin): (TS21, RNA in situ) PMID:9639355; (TS23, RNA in situ) PMID:9639355
- Scgb3a2 (secretoglobin, family 3A, member 2): (TS27, immunohistochemistry) PMID:11682631; (TS26, RNA in situ) PMID:12406855; 2 more
- Tgfb1 (transforming growth factor, beta 1): (TS21, immunohistochemistry) PMID:9724050; (TS19, immunohistochemistry) PMID:9724050; 4 more
- Fgfbp1 (fibroblast growth factor binding protein 1): (TS24, immunohistochemistry) PMID:11819092
- Arnt2 (aryl hydrocarbon receptor nuclear translocator 2): (TS23, RNA in situ) PMID:12502753
- Dtna (dystrobrevin alpha): (TS19, immunohistochemistry) PMID:15261837
- Gp2 (glycoprotein 2 zymogen granule membrane): (TS27, RNA in situ) PMID:32286221
- Mir205 (microRNA 205): (TS22, knock-in reporter) PMID:24116130
- Timeless (timeless circadian clock 1): (TS26, immunohistochemistry) PMID:12950082
- Scn9a (sodium channel, voltage-gated, type IX, alpha): (TS28, knock-in reporter)
- Tnc (tenascin C): (TS25, immunohistochemistry) PMID:8601035
- Ano1 (anoctamin 1, calcium activated chloride channel): (TS19, RNA in situ) PMID:18585372; (TS23, RNA in situ) PMID:32286221; 6 more
- Nid1 (nidogen 1): (TS22, immunohistochemistry) PMID:7925005
- Cftr (CF transmembrane conductance regulator): (TS23, RNA in situ) PMID:32286221
- Tdg (thymine DNA glycosylase): (TS22, RNA in situ) PMID:9794235
- Cep164 (centrosomal protein 164): (TS28, knock-in reporter) PMID:31990917
- Maml1 (mastermind like transcriptional coactivator 1): (TS22, RNA in situ) PMID:15019995
- Fut4 (fucosyltransferase 4): (TS20, immunohistochemistry) PMID:9615392; (TS17, immunohistochemistry) PMID:9615392; 2 more
- Ltf (lactotransferrin): (TS25, RNA in situ) PMID:10098524
- Wls (wntless WNT ligand secretion mediator): (TS21, RNA in situ) PMID:26093309; (TS21, RNA in situ) PMID:29428562
- Foxn4 (forkhead box N4): (TS24, RNA in situ) PMID:32286221; (TS23, knock-in reporter) PMID:21438071; 2 more
- Nusap1 (nucleolar and spindle associated protein 1): (TS21, immunohistochemistry) PMID:20807801
- Mpzl2 (myelin protein zero-like 2): (TS21, RNA in situ) PMID:9585423
- Runx1 (runt related transcription factor 1): (TS28, knock-in reporter) PMID:12811823
- Krt8 (keratin 8): (TS26, immunohistochemistry) PMID:31631837
- Jag1 (jagged 1): (TS22, RNA in situ) PMID:31631837
- Shisa8 (shisa family member 8): (TS24, RNA in situ) PMID:32286221
- Sstr1 (somatostatin receptor 1): (TS28, knock-in reporter)
- Pdcd4 (programmed cell death 4): (TS23, RNA in situ) PMID:21267068
- Irx5 (Iroquois homeobox 5): (TS19, RNA in situ) PMID:11520674
- Dsg2 (desmoglein 2): (TS23, RNA in situ) PMID:21267068
- Ptn (pleiotrophin): (TS20, immunohistochemistry) PMID:7867507
- Wnt4 (WNT family member 4): (TS21, RNA in situ) PMID:26093309
- Cldn6 (claudin 6): (TS22, RNA in situ) PMID:18213590
- Cxcl2 (C-X-C motif chemokine ligand 2): (TS19, immunohistochemistry) PMID:11444905
- Lclat1 (lysocardiolipin acyltransferase 1): (TS28, RNA in situ) PMID:20503378
- Reg3g (regenerating islet-derived 3 gamma): (TS28, RNA in situ) PMID:21681751; (TS28, immunohistochemistry) PMID:21681751; 3 more
- Col13a1 (collagen, type XIII, alpha 1): (TS23, RNA in situ) PMID:21267068
- B3galt2 (UDP-Gal:betaGlcNAc beta 1,3-galactosyltransferase, polypeptide 2): (TS28, knock-in reporter)
- Epcam (epithelial cell adhesion molecule): (TS23, RNA in situ) PMID:21267068
- Atp1a1 (ATPase, Na+/K+ transporting, alpha 1 polypeptide): (TS24, RNA in situ) PMID:8203495
- Spint2 (serine protease inhibitor, Kunitz type 2): (TS23, RNA in situ) PMID:21267068
- Foxj1 (forkhead box J1): (TS24, RNA in situ) PMID:32286221; (TS28, immunohistochemistry) PMID:21681751; 3 more
- Fgf2 (fibroblast growth factor 2): (TS24, immunohistochemistry) PMID:11819092
- Speg (SPEG complex locus): (TS26, knock-in reporter) PMID:19118250
- Hs6st1 (heparan sulfate 6-O-sulfotransferase 1): (TS17, RNA in situ) PMID:15499561
- Ptpn23 (protein tyrosine phosphatase, non-receptor type 23): (TS24, knock-in reporter) PMID:19378249; (TS28, knock-in reporter) PMID:19378249
- Krt5 (keratin 5): (TS26, immunohistochemistry) PMID:31631837
- Axl (AXL receptor tyrosine kinase): (TS28, knock-in reporter)
- Firre (functional intergenic repeating RNA element): (TS23, RNA in situ) PMID:21267068
- Foxo1 (forkhead box O1): (TS20, knock-in reporter) PMID:21397048
- Tnfaip2 (tumor necrosis factor, alpha-induced protein 2): (TS26, RNA in situ) PMID:8106408; (TS24, RNA in situ) PMID:8106408; 1 more
- Tpd52 (tumor protein D52): (TS23, RNA in situ) PMID:21267068
- Jup (junction plakoglobin): (TS23, RNA in situ) PMID:21267068
- Ikzf2 (IKAROS family zinc finger 2): (TS24, RNA in situ) PMID:9560339
- Trpv1 (transient receptor potential cation channel, subfamily V, member 1): (TS28, immunohistochemistry) PMID:16142452
- Sftpb (surfactant associated protein B): (TS25, immunohistochemistry) PMID:8813084
- Cfap157 (cilia and flagella associated protein 157): (TS28, RNA in situ) PMID:27965440
- Elf5 (E74-like factor 5): (TS25, RNA in situ) PMID:17394208; (TS26, RNA in situ) PMID:17394208
- Psap (prosaposin): (TS28, RNA in situ) PMID:7992842
- Ano6 (anoctamin 6): (TS24, RNA in situ) PMID:18729231
- Esrp2 (epithelial splicing regulatory protein 2): (TS23, RNA in situ) PMID:21267068
- Scgb3a1 (secretoglobin, family 3A, member 1): (TS25, RNA in situ) PMID:12175512; (TS28, RNA in situ) PMID:12175512; 2 more
- Shh (sonic hedgehog signaling molecule): (TS21, RNA in situ) PMID:28069589; (TS23, RNA in situ) PMID:32286221; 1 more
- Cxcl12 (C-X-C motif chemokine ligand 12): (TS23, immunohistochemistry) PMID:19462459
- Atoh8 (atonal bHLH transcription factor 8): (TS22, knock-in reporter) PMID:25578518
- M6pr (mannose-6-phosphate receptor, cation dependent): (TS25, RNA in situ) PMID:1319896
- Pdgfa (platelet derived growth factor, alpha): (TS28, knock-in reporter) PMID:25166724
- Jag2 (jagged 2): (TS23, RNA in situ) PMID:31631837; (TS24, RNA in situ) PMID:31631837; 4 more
- Krit1 (KRIT1, ankyrin repeat containing): (TS24, RNA in situ) PMID:12204286; (TS26, RNA in situ) PMID:12204286; 3 more
- Fosl2 (fos-like antigen 2): (TS24, immunohistochemistry) PMID:7700631
- Vangl2 (VANGL planar cell polarity 2): (TS24, immunohistochemistry) PMID:16962386; (TS19, immunohistochemistry) PMID:16962386
- Mtmr1 (myotubularin related protein 1): (TS28, knock-in reporter)
- Pnpla6 (patatin-like phospholipase domain containing 6): (TS23, RNA in situ) PMID:10640712
- Musk (muscle, skeletal, receptor tyrosine kinase): (TS22, RNA in situ) PMID:7624144
- Myb (Myb proto-oncogene, transcription factor): (TS24, RNA in situ) PMID:8570177
- Wnt7b (WNT family member 7B): (TS19, RNA in situ) PMID:26093309; (TS21, RNA in situ) PMID:26093309; 1 more
- Glmn (glomulin, FKBP associated protein): (TS22, RNA in situ) PMID:15053987
- Ccl20 (C-C motif chemokine ligand 20): (TS24, RNA in situ) PMID:32286221
- Mecom (MDS1 and EVI1 complex locus): (TS20, RNA in situ) PMID:1893871
- Nat8f2 (N-acetyltransferase 8 (GCN5-related) family member 2): (TS23, RNA in situ) PMID:21267068
- Sostdc1 (sclerostin domain containing 1): (TS24, RNA in situ) PMID:32286221
- Irx3 (Iroquois related homeobox 3): (TS19, RNA in situ) PMID:11520674
- Boc (BOC cell adhesion associated, oncogene regulated): (TS23, RNA in situ) PMID:11891987
- Bpifa1 (BPI fold containing family A, member 1): (TS27, RNA in situ) PMID:11396972; (TS28, RNA in situ) PMID:11396972; 1 more
- Prr18 (proline rich 18): (TS27, RNA in situ) PMID:32286221
- Ppp1ca (protein phosphatase 1 catalytic subunit alpha): (TS18, immunohistochemistry) PMID:15042703; (TS16, immunohistochemistry) PMID:15042703; 4 more
- Ssh3 (slingshot protein phosphatase 3): (TS22, RNA in situ) PMID:14531860
- Lmo4 (LIM domain only 4): (TS28, immunohistochemistry) PMID:15805422
- Muc5b (mucin 5, subtype B, tracheobronchial): (TS28, knock-in reporter) PMID:28294161; (TS28, immunohistochemistry) PMID:28294161
- Tbx1 (T-box 1): (TS23, RNA in situ) PMID:11412027
- Trp63 (transformation related protein 63): (TS27, immunohistochemistry) PMID:18585372; (TS23, immunohistochemistry) PMID:31631837; 1 more
- Kyat1 (kynurenine aminotransferase 1): (TS23, RNA in situ) PMID:21267068

Structure: trachea epithelium
Identifier: EMAPA:16855
Parent terms: is a respiratory tract epithelium; part of trachea
Child terms with annotated genes: carina trachea epithelium (1)
